Organism: Homo sapiens
Source: Harmonizome dataset DisGeNET Gene-Phenotype Associations
Set type: phenotype
Association: gene-phenotype associations curated from genetic association studies
Measurement: genetic association by data aggregation from genome-wide association and other genetic association studies

Genes (23):
ATM, ATP2A3, BRAF, CCL2, CLU, COL11A1, DSP, EGFR, ERBB2, GLI1, IVL, KRAS, MLH1, MMP7, PGR, PRAME, S100A4, SMAD4, SQSTM1, TNFRSF11B, TNFSF10, TP53, USP22

Gene list: Primary Carcinoma
Link: https://www.disgenet.org/browser/0/1/0/C1335475
